Organism: Gallus gallus
Source: Gene Ontology annotations
Aspect: biological process
Evidence codes: IBA biological aspect of ancestor; IEA electronic annotation; ISS sequence or structural similarity

Genes annotated directly (3):
- RECK (reversion inducing cysteine rich protein with kazal motifs): involved in, IBA
- S1PR1 (sphingosine-1-phosphate receptor 1): involved in, IEA
- VEGFA (vascular endothelial growth factor A): involved in, ISS

GO term: blood vessel maturation
A developmental process, independent of morphogenetic (shape) change, that is required for a blood vessel to attain its fully functional state.
Identifier: GO:0001955
Parent terms: is a anatomical structure maturation; part of blood vessel development
